PMC8931935-JCB 202104022 DataS2.xlsx-Venn Up-Unchanged correlation-Common To Our Bioset And DMD But Not In Others
Homo sapiens, Enrichr library Rummagene signatures

Study: PMC8931935
Set type: gene sets mined from supplementary tables of open-access papers
Resource: https://rummagene.com/

Labelled up (101):
ABCD3, ACOT13, ADAM19, ADGRE1, ADHFE1, AFG3L2, AIMP2, AKAP8, AKR1B10, AKR1B15, AMOT, ASB15, ATP5MF, C1QBP, CCL11, CCL13, CCL8, CD300LD, CEP112, CNTFR, CNTRL, COMMD7, CREB3L1, CSRP2, CTSH,
DBNL, DNAJC28, DUS1L, FAHD2A, FAHD2B, FAM110B, FAM193B, FBXO21, FCGRT, FGFRL1, FYCO1, GALNT5, GCK, GNA13, GRAMD1B, H1-4, HAGHL, HARS1, HMGN3, HNRNPF, HPGD, HSD17B4, IFNGR2, IMMT, IPMK,
JADE2, L3HYPDH, L3MBTL3, LRTM1, MPI, MRPS22, MSI2, NDUFA5, NHERF4, NQO2, NTMT2, OGFOD1, OMD, OTUB2, OXSM, PDK4, PEX16, PHPT1, PLA2G5, PLIN2, PLIN3, PSME1, PTCD1, RAMAC, RAMACL,
RFWD3, RHBDL1, RPA2, RPAP1, SCN3B, SH3KBP1, SLC25A15, SNAPC4, SNRK, SNRPD3, SORD, SPAG7, SYAP1, TECPR1, TFPT, TIMM44, TLCD3B, TMEM106A, UNC93B1, USP20, VAMP5, VOPP1, WWC2, YBX2, YIPF1,
ZFP28
